GO term: lipoprotein lipase activator activity
Species: Macaca mulatta
Database: Gene Ontology annotations
Description: Binds to and increases the activity of a lipoprotein lipase, an enzyme that catalyzes of the hydrolysis of a lipid within a lipoprotein.
Identifier: GO:0060230
Parent terms: is a lipase activator activity
Aspect: molecular function
Evidence codes: IEA electronic annotation

Genes annotated directly (2):
- APOA5 (apolipoprotein A5): enables, IEA
- APOH (apolipoprotein H): enables, IEA
